Organism: Canis lupus familiaris
Source: Gene Ontology annotations
Aspect: biological process
Evidence codes: IEA electronic annotation; ISS sequence or structural similarity

Genes annotated directly (3):
- TGFB1 (transforming growth factor beta 1): involved in, IEA
- TBX20 (T-box transcription factor 20): involved in, IEA
- SOX9 (SRY-box transcription factor 9): involved in, ISS

Further genes annotated to more specific terms (29):
ACVR1, ADAMTS19, ADAMTS5, BMP4, BMPR1A, BMPR2, DLL4, ELN, EMILIN1, GATA3, GATA4, GATA5, GJA5, HEY2, HEYL, JAG1, MRPL17, NOTCH1, NOTCH2, SLIT3, SMAD4, SMAD6, SOX4, STRA6, TGFB2,
TGFBR2, TIE1, TWIST1, ZFPM1

GO term: heart valve morphogenesis
The process in which the structure of a heart valve is generated and organized.
Identifier: GO:0003179
Parent terms: is a anatomical structure morphogenesis; part of heart valve development
Child terms with annotated genes: aortic valve morphogenesis (18); atrioventricular valve morphogenesis (17); coronary sinus valve morphogenesis (1); pulmonary valve morphogenesis (13); heart valve formation (6)
